Organism: Homo sapiens
Source: Enrichr library Rummagene signatures
Set type: gene sets mined from supplementary tables of open-access papers
Resource: https://rummagene.com/

Labelled up (17):
ATP2B1, BMP6, FN1, GDF15, GSK3B, INHBB, KIDINS220, MAP1B, NCK2, NCOR2, PDGFC, PDGFRB, PPARA, PPARGC1A, RORA, TGFBR1, TMEM38B

Gene list: PMC9538974-JCB 202111137 TableS3.xlsx-AD16 EX527 Up Genes GO BP-Unnamed 39
Study: PMC9538974
